Organism: Homo sapiens
Source: Enrichr library Rummagene signatures
Set type: gene sets mined from supplementary tables of open-access papers
Resource: https://rummagene.com/

Labelled down (111):
ADORA2B AKR1B10 AKR1B15 AKR1C1 AKR1C2 AKR1C3 AKR1C4 ALDH3A1 ALDH3A2 ALDH3B1 ALOX12 ANK3 ANXA9 ARID5B BBOX1 BCL11B BLVRA BMP7 BUB1B-PAK6 CA12 CCDC3 CEBPA CERS4 CERS6 CLCA2
CMBL COBLL1 COXFA4L2 CRABP2 CTDSPL DACT2 DSC3 DST EDAR EEF2K EPN3 FABP5 FABP5P3 FAT2 FGD3 FRMD4A GATA2 GJB6 GPD1L GPNMB GPX2 GPX3 HES1 HES2 HES5
HSPA4L HTRA1 IGSF9 JAG2 KCTD3 KRT1 KRT13 KRT15 KRT5 LAMB1 LFNG LGALS7 LGALS7B LRRC20 LY6D LZTS2 MAP6D1 NCS1 NEFL NEK7 NHERF1 NMU NOTCH3 OLFML2A OTOP3
PAK6 PAQR7 PAX9 PIK3C2B PIR PLXDC2 PRODH PTGS1 RAB40A RAB40AL RAB40B RABEPK RAPGEFL1 RGS2 S100A14 SDC1 SLC16A5 SLC25A42 SLC27A2 SLC29A2 SLC2A1 SLC7A8 SMAD6 SMOC2 SNAI2
SUSD4 SYTL1 TCEA3 TCFL5 TSPAN5 VAV3 VIPR1 VSIG8 WNT3A ZNF395 ZNF750

Gene list: PMC5093089-NIHMS753191-supplement-Supplemental Table 5.xlsx-GeneList-TNF Down
Study: PMC5093089
